# phospholipid transfer activity

Organism: Drosophila melanogaster
Source: Gene Ontology annotations
Aspect: molecular function
Evidence codes: IBA biological aspect of ancestor; IEA electronic annotation

Removes a phospholipid from a membrane or a monolayer lipid particle, transports it through the aqueous phase while protected in a hydrophobic pocket, and brings it to an acceptor membrane or lipid particle.

Genes annotated directly (3):
- Mtp (Microsomal triacylglycerol transfer protein): enables, IEA
- Vps13 (Vacuolar protein sorting 13): enables, IBA
- Vps13D (Vacuolar protein sorting 13D): enables, IBA

Further genes annotated to more specific terms (7):
- CG30392 (uncharacterized protein)
- CG6299 (uncharacterized protein)
- CG6565 (uncharacterized protein)
- Orp8 (Oxysterol-binding protein-related protein 8)
- prel (preli-like)
- rdgB (retinal degeneration B)
- slmo (slowmo)

Identifier: GO:0120014
Synonyms: phospholipid carrier activity
Parent terms: is a lipid transfer activity
Child terms with annotated genes: phosphatidylcholine transfer activity (1); phosphatidylserine transfer activity (2); ceramide 1-phosphate transfer activity (2); phosphatidic acid transfer activity (3)
